filamentous actin
Gallus gallus, Gene Ontology annotations

A two-stranded helical polymer of the protein actin.

Identifier: GO:0031941
Synonyms: F-actin
Parent terms: is a protein-containing complex; part of actin filament
Aspect: cellular component
Evidence codes: IBA biological aspect of ancestor; IDA direct assay; IEA electronic annotation; ISS sequence or structural similarity

Genes annotated directly (6):
- SPECC1L (sperm antigen with calponin homology and coiled-coil domains 1 like): part of, IBA; IEA
- MYO6 (myosin VI): part of, IEA; ISS
- MYO5A (myosin VA): part of, IDA PMID:10519557
- APC2 (APC2, WNT signaling pathway regulator): colocalizes with, IEA
- KPTN (kaptin, actin binding protein): colocalizes with, ISS; IEA
- PDLIM7 (PDZ and LIM domain 7): part of, IDA (part of epicardium) PMID:16880269; IBA

Genes annotated directly: part of, IEA (9):
MYO1C, CARMIL1, NCKAP1, JAM3, MYO3A, MYO1A, DUSP22, CD2AP, BLOC1S6

Genes annotated directly: part of, IBA (6):
LDB3 PDLIM3 PDLIM4 PDLIM5 SPECC1 TMSB15B
